Organism: Homo sapiens
Source: Probes & Drugs

Targets (25):
- HTR1A (5-hydroxytryptamine receptor 1A): cellular pActivity 5.37
- ADORA3 (adenosine A3 receptor): biochemical pActivity 4.55
- HNF4A (hepatocyte nuclear factor 4 alpha): agonist
- SLC6A4 (solute carrier family 6 member 4): biochemical pActivity 4.8
- ADRA2A (adrenoceptor alpha 2A): cellular pActivity 4.66
- ADRB1 (adrenoceptor beta 1): biochemical pActivity 5.24
- AMPC: biochemical pActivity 5.68
- OPRM1 (opioid receptor mu 1): biochemical pActivity 4.86
- CYP3A4 (cytochrome P450 family 3 subfamily A member 4): biochemical pActivity 6.2
- KCNH2 (potassium voltage-gated channel subfamily H member 2): biochemical pActivity 5.25
- NR1I2 (nuclear receptor subfamily 1 group I member 2): biochemical pActivity 5.08
- HTR2A (5-hydroxytryptamine receptor 2A): cellular pActivity 5.16
- ADRA1A (adrenoceptor alpha 1A): cellular pActivity 4.85
- ADRA2C (adrenoceptor alpha 2C): biochemical pActivity 5.62
- DRD3 (dopamine receptor D3): biochemical pActivity 5.58
- GHSR (growth hormone secretagogue receptor): biochemical pActivity 4.55
- PDE4D (phosphodiesterase 4D): biochemical pActivity 4.66
- SLC6A3 (solute carrier family 6 member 3): biochemical pActivity 4.82
- SLC6A2 (solute carrier family 6 member 2): biochemical pActivity 4.64
- SOAT1 (sterol O-acyltransferase 1): inhibitor; drug target
- HRH1 (histamine receptor H1): biochemical pActivity 4.87
- CHRM3 (cholinergic receptor muscarinic 3): biochemical pActivity 4.57
- HTR2B (5-hydroxytryptamine receptor 2B): biochemical pActivity 6.03; cellular pActivity 6.3
- HTR2C (5-hydroxytryptamine receptor 2C): biochemical pActivity 5.46
- ADRA2B (adrenoceptor alpha 2B): biochemical pActivity 5.66

Compound: BENFLUOREX
